methyltransferase cap1 activity
Bos taurus, Gene Ontology annotations

Catalysis of the reaction: a 5'-end (N(7)-methyl 5'-triphosphoguanosine)-ribonucleoside in mRNA or snRNA + S-adenosyl-L-methionine = a 5'-end (N(7)-methyl 5'-triphosphoguanosine)-(2'-O-methyl-ribonucleoside) in mRNA or snRNA + S-adenosyl-L-homocysteine + H+. This activity catalyzes the methylation of the ribose on the first transcribed nucleotide of mRNAs and snRNAs.

Identifier: GO:0004483
Parent terms: is a O-methyltransferase activity; is a RNA methyltransferase activity
Aspect: molecular function
Evidence codes: IBA biological aspect of ancestor; IEA electronic annotation; ISS sequence or structural similarity

Genes annotated directly (2):
- CMTR1 (cap methyltransferase 1): enables, IEA; ISS; IBA
- CMTR2 (cap methyltransferase 2): enables, IBA
